# scalp-ear-nipple syndrome

Organism: Homo sapiens
Source: GenCC gene-disease validity submissions

Genes (1):
- KCTD1 (potassium channel tetramerization domain containing 1): strong (autosomal dominant, Labcorp Genetics (formerly Invitae)) PMID:23541344 PMID:31324836; supportive (autosomal dominant, Orphanet) PMID:23541344; limited (autosomal dominant, G2P) PMID:23541344 PMID:33000225; strong (autosomal dominant, PanelApp Australia) PMID:23541344 PMID:31324836; 1 more

Identifier: MONDO:0008404
